Organism: Homo sapiens
Source: Harmonizome dataset PFOCR Pathway Figure Associations 2024
Set type: pathway
Association: protein-pathway associations extracted from figures in published literature
Measurement: association by literature curation

Genes (10):
PTEN MTOR RHEB TSC2 RBL2 BCR EIF4B POR BAD CD19

Gene set: PMC11054859__F7
KEGG pathway (hsa04151 P13K-AKT signaling pathway) (Pathway Figure Optical Character Recognition, )
Study: PMC11054859
Link: https://pfocr.wikipathways.org/figures/PMC11054859__F7.html
